BMI1 19503595 ChIP-Seq MEFsC Mouse
Mus musculus, Enrichr library ChEA 2022

Study: PMID:19503595
Set type: target genes near binding peaks of a transcription factor in ChIP experiments
Resource: https://maayanlab.cloud/chea3/

Genes (521):
A2m, Abat, Acap3, Acer1, Actr8, Adap1, Adap2, Ak2, Akap12, Akna, Aldh1l2, Alox12, Amdhd2, Ammecr1l, Amph, Anapc7, Angpt4, Angptl1, Ankrd23, Ankrd50, Anks3, Ano7, Ano9, Antxrl, Anxa8,
Aoah, Ap1s1, Apeh, Apod, Arf4, Arg1, Arhgap21, Arhgap27, Arhgap29, Arih2, Arpc3, Arrdc1, Asah2, Aspa, Atp10d, Atp1b2, Atp6v0e2, Atxn1l, B2m, B4galnt1, Barhl2, Bcl6b, Bfar, Blzf1, Bnip3l,
Bnipl, Bola1, Brsk2, Bst1, Cacng3, Cacng4, Camk1g, Camk2a, Capn5, Capns1, Capsl, Card14, Card9, Cat, Cbl, Cblc, Cbln4, Ccdc28a, Ccdc60, Ccdc8, Cckar, Ccl1, Ccl11, Cd177, Cd300e,
Cd320, Cd3g, Cd68, Cdk2, Cdk6, Cdx1, Ceacam16, Cebpa, Chac1, Chia1, Chka, Chmp1a, Chmp2a, Chmp4c, Chrm1, Chst8, Cimap1c, Clcn1, Clcnka, Cldn11, Cldn12, Cldn19, Cldn9, Clec3a, Clec3b,
Cln6, Cma1, Cnot12, Cog3, Col9a1, Colec11, Coq5, Coro2b, Cox6a2, Cpt1a, Crybb1, Crybb2, Ctdp1, Cttn, Cuedc2, Cxcl14, Cxxc4, Cyp11b2, Daam2, Dab1, Dcst1, Dcxr, Ddrgk1, Ddt, Ddx19a,
Ddx49, Dennd4b, Dgat2, Dhrs9, Dhx38, Dhx9, Disc1, Dlk1, Dnaja3, Dnajb5, Dnajb6, Dpep2, Dpysl4, Drc2, Dynlt3, E2f4, Ebf2, Eif2s2, Eif3a, Eif3f, Entpd2, Epha10, Epha5, Eps8l3, Esm1,
Esrrb, Etf1, Etnk2, Etv3, Exosc4, Eya2, F2rl1, Fabp12, Fah, Fam53c, Fancf, Fancl, Fancm, Fblim1, Fbxo41, Fgf13, Fgf17, Fgf22, Fgf23, Fgf6, Fgf9, Fibin, Fktn, Flg2, Flna,
Fmo1, Foxd2, Foxn2, Frmpd1, Fzd4, Gabrb3, Galnt6, Gas2l2, Gata2, Gata3, Gfod2, Gfpt1, Ghrl, Glmn, Glrx, Gltpd2, Glyctk, Gmfb, Gnpda1, Golim4, Gpam, Gpd1, Gpn1, Gpr162, Gpr18,
Gpr183, Gpr84, Gprin1, Gstp1, Hamp, Hapln3, Hhex, Hif3a, Hivep2, Hk2, Hoxa10, Hoxa5, Hoxd4, Hpcal4, Hpd, Hsd17b2, Hunk, Ier5, Igf2r, Il13, Il27, Il9r, Ing1, Ino80d, Inpp5b,
Insm2, Insr, Ints8, Ipo13, Ipo7, Itga3, Itgam, Ivns1abp, Jak3, Jakmip1, Kazald1, Kcna3, Kcng1, Kcnj8, Kctd1, Khdrbs1, Klf9, Klhl21, Kras, Krt27, Krt71, Krt72, Krt75, Krt8, Krt86,
Lad1, Lamb3, Lap3, Lbr, Lenep, Lfng, Lgi4, Limk1, Lmo1, Lpxn, Lrrn4, Lrrc17, Lrrc32, Lrrc34, Lrrtm3, Lsr, Ltf, Ltk, Ly6d, Macf1, Mb, Mcm5, Meig1, Mesp1, Mest,
Metap1, Mex3d, Mfsd8, Mgp, Micall2, Mknk2, Mlc1, Mllt6, Mmgt1, Mmp14, Mnx1, Morc3, Mpped1, Mrgpre, Mrpl19, Mrpl37, Mrpl4, Mrps15, Psap, Muc6, Mul1, Myh6, Myl3, Myo1f, Myo5c,
Nadk, Naga, Nap1l5, Ncoa5, Ndufa8, Ndufv3, Neurl3, Nfe2l3, Nfkbib, Nfu1, Nlrc3, Nolc1, Nop16, Nos3, Noxo1, Npepps, Nsg1, Nsun5, Nub1, Nucks1, Nxf1, Nxn, Nxnl1, Omp, Oosp1,
P2rx1, P2rx7, Panx2, Papolb, Pcdh12, Pcdhga7, Pdcl2, Pde11a, Pde6g, Pde9a, Perp, Phpt1, Phyhd1, Pi15, Pign, Pik3cg, Pkd1l2, Pkp1, Pkp3, Pla2g4d, Plcg2, Plek2, Plekha6, Plekhg4, Plxna1,
Pmaip1, Pmf1, Pole3, Polm, Polr3a, Pou3f2, Preb, Prkch, Rax, Prom2, Prrc1, Prss33, Prss8, Psrc1, Ptprr, Ptprt, Pth, Pwp2, Pxk, Pycard, Qpct, Qrich2, Qser1, Qtgal, Rab17,
Rab20, Rab30, Rab5a, Rap1gap, Rapgef2, Rbm43, Rd3, Rem1, Rfwd3, Rgl3, Rgs1, Rgs2, Rgs20, Rgs5, Rhov, Rhpn2, Rilp, Cck, Ripply3, Rnaseh2c, Rnf112, Rnf5, Rorc, Rpl36, Rprm,
Rps21, Rps29, Rps5, Rps7, Rtp1, Rusc1, Ryr2, Sack1a, Sack1e, Sack1g, Sall1, Sbf1, Scg3, Scg5, Scn10a, Scn9a, Sec11a, Sec14l3, Sec22a, Sema3g, Sephs2, Serinc3, Serpine2, Sertad3, Sfrp2,
Sh2d2a, Shbg, Shprh, Sipa1l3, Siva1, Slc10a1, Slc13a4, Slc16a14, Slc16a9, Slc17a8, Slc19a2, Slc22a3, Slc22a5, Slc23a1, Slc25a12, Slc25a26, Slc25a28, Slc30a5, Slc31a2, Slc35d2, Slc35f3, Slc39a11, Slc46a2, Slc6a5, Slc7a3,
Smpd1, Smpd2, Sncb, Sox4, Sp6, Spata7, Spem1, Spire1, Spn, Spsb1, Spsb4, Sstr3, Stat2, Steap2, Sult1a1, Sv2a, Syt14, Taok3, Tap2, Tcf21, Telo2, Thrap3, Timm13, Tipin, Tiprl,
Tlr9, Tm6sf1, Tmed1, Tmed8, Tmed9, Tmem132d, Tmem138, Tmem42, Tmem50a, Tmem63c, Tmprss5, Tmub1, Tnfrsf8, Tnfsf14, Tnn, Tpm4, Traf3, Trio, Trip6, Trpc3, Ttc27, Twf1, Uba6, Ubac1, Ube2e3,
Ucn3, Ucp2, Upb1, Upk3b, Utp18, Vcan, Vps13c, Vwa1, Wdr12, Wdr72, Whr1, Wnt16, Xcl1, Xkr8, Xpa, Zc3hav1l, Zdhhc12, Zhx1, Zic1, Zp2, Zswim1
